cape
Homo sapiens, Harmonizome dataset GeneRIF Biological Term Annotations

Set type: biological term
Association: gene-biological term associations from literature-supported statements describing functions of genes
Measurement: association by literature curation

Genes (19):
- AKT1 (AKT serine/threonine kinase 1)
- BRCA2 (BRCA2 DNA repair associated)
- C6 (complement C6)
- CCL11 (C-C motif chemokine ligand 11)
- FAS (Fas cell surface death receptor)
- KCNH2 (potassium voltage-gated channel subfamily H member 2)
- MAPK14 (mitogen-activated protein kinase 14)
- MAPK8 (mitogen-activated protein kinase 8)
- NOX4 (NADPH oxidase 4)
- PIK3CA (phosphatidylinositol-4,5-bisphosphate 3-kinase catalytic subunit alpha)
- PPP2CA (protein phosphatase 2 catalytic subunit alpha)
- STAT6 (signal transducer and activator of transcription 6)
- TERT (telomerase reverse transcriptase)
- TNFRSF10A (TNF receptor superfamily member 10a)
- TNFRSF10B (TNF receptor superfamily member 10b)
- TNFSF10 (TNF superfamily member 10)
- TP53 (tumor protein p53)
- XIAP (X-linked inhibitor of apoptosis)
- ZBTB24 (zinc finger and BTB domain containing 24)
